Gene set: tra160
Species: Homo sapiens
Database: Harmonizome dataset GeneRIF Biological Term Annotations
Set type: biological term
Association: gene-biological term associations from literature-supported statements describing functions of genes
Measurement: association by literature curation

Genes (7):
GDF11, MSTN, NANOG, PODXL, POU5F1, SMAD2, SMAD3
